# CARFENTANIL

Organism: Homo sapiens
Source: Probes & Drugs

Targets (4):
- OPCML (opioid binding protein/cell adhesion molecule like): biochemical pActivity 10.14
- OPRD1 (opioid receptor delta 1): agonist; biochemical pActivity 8.48
- OPRK1 (opioid receptor kappa 1): agonist; biochemical pActivity 7.37
- OPRM1 (opioid receptor mu 1): agonist; biochemical pActivity 10.38
